Set: TG(14:0/20:3n6/22:4(7Z,10Z,13Z,16Z))
Species: Homo sapiens
Database: Harmonizome dataset HMDB Metabolites of Enzymes
Link: http://www.hmdb.ca/metabolites/HMDB42622
Set type: metabolite
Association: protein-metabolite associations by manual literature curation
Measurement: association by literature curation

Genes (34):
- DGAT2 (diacylglycerol O-acyltransferase 2)
- CETP (cholesteryl ester transfer protein)
- APOA1 (apolipoprotein A1)
- LIPF (lipase F, gastric type)
- CD36 (CD36 molecule (CD36 blood group))
- LIPG (lipase G, endothelial type)
- PNLIPRP1 (pancreatic lipase related protein 1)
- MOGAT1 (monoacylglycerol O-acyltransferase 1)
- PNPLA3 (patatin like domain 3, 1-acylglycerol-3-phosphate O-acyltransferase)
- APOB (apolipoprotein B)
- SLC27A1 (solute carrier family 27 member 1)
- APOA5 (apolipoprotein A5)
- PNPLA4 (patatin like domain 4, phospholipase and triacylglycerol lipase)
- MTTP (microsomal triglyceride transfer protein)
- CEL (carboxyl ester lipase)
- MGLL (monoglyceride lipase)
- MOGAT2 (monoacylglycerol O-acyltransferase 2)
- CPT1A (carnitine palmitoyltransferase 1A)
- CPT1B (carnitine palmitoyltransferase 1B)
- PNLIPRP2 (pancreatic lipase related protein 2 (gene/pseudogene))
- LIPA (lipase A, lysosomal acid type)
- P4HB (prolyl 4-hydroxylase subunit beta)
- CES1 (carboxylesterase 1)
- MOGAT3 (monoacylglycerol O-acyltransferase 3)
- CPT2 (carnitine palmitoyltransferase 2)
- LIPC (lipase C, hepatic type)
- DGAT1 (diacylglycerol O-acyltransferase 1)
- LIPE (lipase E, hormone sensitive type)
- APOA4 (apolipoprotein A4)
- APOC3 (apolipoprotein C3)
- PLB1 (phospholipase B1)
- LPL (lipoprotein lipase)
- PNLIP (pancreatic lipase)
- APOE (apolipoprotein E)
